# JUND A549 HG19

Organism: Homo sapiens
Source: ChEA3, ENCODE ChIP-seq library
Content: genes bound by the factor in one ENCODE ChIP-seq experiment

Putative targets (600):
ABCB6, ABT1, ACAD9, ACADSB, ACSF3, ACTR3, ADAM17, ADAT1, ADAT2, ADGRF4, ADM, ADO, ADPGK, ADPRS, AEN, AFF1, AHI1, AHI1-DT, AKIRIN1, AKR1B15, ALDH4A1, ALG10B, ALKBH5, AMDHD2, AMN1,
ANAPC10, ANKMY2, ANKRD1, ANKRD39, ANKZF1, ANXA11, AQR, ARHGAP11A, ARIH2, ARRDC2, ASB3, ASB7, ASPSCR1, ATAD2B, ATG16L2, ATN1, ATP5F1D, ATP5F1E, ATP6V0D1, ATP6V1H, ATPSCKMT, ATR, AVPI1, B4GALT7, BCAR1,
BCS1L, BDKRB2, BIRC2, BPNT1, BUD13, C1GALT1, C2CD5, CALM1, CAPRIN1, CAV1, CAVIN1, CBX4, CBX8, CCDC159, CCDC34, CCDC57, CCDC66, CCDC80, CCDC88A, CCN1, CCNC, CCND1, CCNG2, CD109, CD55,
CD63, CDADC1, CDC37L1, CDC42EP3, CDCA8, CELF1, CELSR3, CENPA, CES2, CHD2, CHMP1B, CIAO2B, CISD1, CLCN7, CLNS1A, CNPY4, COASY, COG8, COMMD4, COMMD6, COPS4, COPS7B, COX16, COX20, CPSF2,
CRBN, CRK, CRLF3, CRLS1, CSNK1G1, CSPP1, CTDSP2, CTNNAL1, CTNNB1, CWC25, CXCL2, CYFIP1, CYRIB, CYTOR, DAGLB, DCAF10, DCAF5, DCP1A, DDX19A, DDX31, DDX51, DDX54, DDX55, DELE1, DENND4A,
DGAT1, DLST, DMAC2, DNAJC11, DNMBP, DNMT1, DNTTIP2, DPY19L3, DRG2, DSTYK, DTWD1, DUS2, DVL2, ECE2, ECI1, EDN1, EEF1AKMT2, EEF1D, EEF2, EFNA1, EIF2B1, EIF2D, EIF3G, EIF4A3, ELF3,
EMG1, ENC1, ENTR1, EPS8, ERBB3, ERLEC1, ERLIN1, ERRFI1, ETFA, ETNK1, EXD3, EXOSC6, EZR, FAM110A, FAM131A, FBXL17, FBXL6, FBXO11, FBXO34, FBXO4, FDX2, FLRT3, FOSL1, FOXN2, FRA10AC1,
FSCN1, FXR2, GABARAPL1, GALE, GALNT4, GCC1, GCNT3, GEMIN5, GET3, GFM1, GIN1, GIT1, GLE1, GLIS3, GMEB2, GNA13, GNPTG, GON4L, GPX1, GPX4, GRAMD2A, GRPEL2, GSTCD, GTF2H2B, GTF3A,
GTF3C3, GTF3C4, GUSBP1, GUSBP4, H1-10, H1-10-AS1, H2AX, H2BC17, H4C4, H4C5, H4C8, H4C9, HAP1, HARS1, HARS2, HAUS2, HAUS8, HES1, HES4, HEXB, HIBADH, HIF1A, HILPDA, HMOX1, HNRNPU,
HNRNPUL1, HRCT1, HSPA4, HSPA5, HSPE1, HSPE1-MOB4, IBA57, ID2, IFRD1, IKBKG, ILK, IMMP2L, IMPDH2, INKA2, INO80B, INO80B-WBP1, INPP5K, INSL4, INTS12, IPO9, IQCH, IRF9, ITGA5, JMJD4, KCTD18,
KCTD2, KCTD5, KCTD9, KDM3A, KDM3B, KDM5A, KHDC4, KIF11, KIF21A, KLHL12, KLHL21, KRT8, KYAT1, LACTB2, LAMP1, LARS1, LLPH, LRATD2, LRRC57, LRRC8A, LUC7L3, MAFF, MAGOHB, MANBAL, MAP2K3,
MARCHF8, MCOLN1, MCPH1, MEIG1, MELTF, MEMO1, METAP2, METTL1, METTL2B, METTL9, MIR1539, MIR3175, MIR3178, MIR31HG, MIR3928, MIR4435-1, MIR4435-2, MIR4492, MIR4754, MIR663B, MIR935, MIS18A, MKRN2, MOV10, MPST,
MPV17, MRPL15, MRPL17, MRPL28, MRPL34, MRPL44, MRPL55, MRPS18C, MRPS24, MRPS33, MRPS35, MTAP, MTF2, MZT2B, NAGPA, NAPA, NDST2, NDUFAB1, NDUFAF1, NDUFB10, NDUFB3, NECAP2, NEK8, NEURL2, NFIA,
NKAPP1, NKIRAS1, NLE1, NOCT, NOL10, NOL8, NOM1, NOP53, NPHP4, NR4A2, NSMCE2, NSRP1, NSUN5P1, NSUN5P2, NSUN6, NTHL1, NUF2, NUP107, NVL, OGT, OST4, OVCA2, P4HA1, P4HTM, PA2G4,
PCNA-AS1, PEG10, PEMT, PERP, PEX3, PFDN4, PGAM5, PHB2, PIGM, PITPNA, PLA2G15, PLAU, PLCXD2, PLEKHA8, PLEKHH2, PLEKHM3, PLP2, PLS1, PMEPA1, PMVK, PNRC1, POFUT3, POLR1H, POLR2A, POLR2C,
POLR2E, POLR2M, POLR3E, POR, PPFIBP1, PPIB, PPM1G, PPP1CC, PPP1R15A, PPP1R21, PPP2CB, PRC1, PRCP, PRKRIP1, PRMT5, PRPF31, PRPF40A, PSAT1, PSMB10, PSMC5, PSMD12, PSMD3, PSMD9, PTCD1, PTGS2,
PTOV1, PUM3, PYGL, RAB11A, RAB30, RAD23A, RAD23B, RAD50, RAF1, RBM39, RC3H2, RCE1, REPIN1, RHEB, RHOB, RHOT2, RHPN2, RIN3, RIT1, RMND1, RNASEH1, RNASEH1-DT, RND1, RND3, RNF185,
RNU4ATAC, ROCK2, RPH3AL, RPIA, RPL12, RPL19, RPL21, RPL21P28, RPL24, RPL3, RPL35, RPL37, RPL38, RPL41, RPLP1, RPPH1, RPS14, RPS27, RPS27L, RPS29, RPS6, RRP15, RRP7BP, RSAD1, RTN3,
S100A11, S100PBP, SACK1G, SAR1B, SAT1, SAV1, SCAMP3, SCFD1, SEC13, SEC31A, SEMA6A, SEZ6, SFRP4, SHF, SINHCAF, SLC12A4, SLC30A5, SLC30A6, SLC35E3, SLC36A1, SLC44A1, SLC52A2, SLX1B, SMARCD1, SNAP25,
SNHG7, SNRNP27, SNRPB, SNRPB2, SNRPE, SNX11, SNX5, SOCS5, SPATA2L, SPATA41, SPPL2A, SREBF1, SRRM3, SSBP1, STAT1, STRAP, STX12, SUMF1, SUMF2, SUPT16H, SUPT5H, SYCE2, SYP, SYTL1, TAF10,
TAF15, TAF5, TARDBP, TARS2, TBC1D17, TBCD, TBK1, TEFM, TERC, TEX22, TGFBR2, THAP8, THSD1P1, TIMM22, TIMM23, TIMMDC1, TK1, TLE3, TMEM147, TMEM9B, TMUB2, TNFAIP1, TNPO2, TNS4, TOMM7,
TPP2, TRAPPC12, TRAPPC6B, TRIM16L, TRIM65, TRIP4, TRIP6, TRNAU1AP, TRNP1, TSFM, TSLIG3B, TTPAL, TUBGCP3, TUFM, TUT1, TUT7, TYMP, U2SURP, UBA1, UBA52, UBALD1, UBE2A, UBE2D2, ULK4, UQCRFS1,
USP21, USP8, UTP25, VPS33A, VPS37B, VPS37D, VPS4A, VPS72, VTRNA1-2, WASHC2A, WASHC2C, WASHC5, WASL, WDPCP, WDR6, WDR82, XPOT, XRN1, XRN2, XTBD1, ZBTB2, ZBTB21, ZBTB26, ZBTB40, ZC3H10,
ZC3H15, ZC3HC1, ZFAND2B, ZMYM5, ZNF143, ZNF148, ZNF18, ZNF205, ZNF227, ZNF25, ZNF251, ZNF271P, ZNF280C, ZNF3, ZNF335, ZNF394, ZNF511, ZNF579, ZNF581, ZNF593, ZNF696, ZNF764, ZNF767P, ZNF843, ZSWIM7
